Organism: Rattus norvegicus
Source: Enrichr library MoTrPAC 2023
Set type: genes responding to endurance training in rat tissues
Resource: https://motrpac-data.org/

Down-regulated or lower (7):
AABR07016428.1, Cracr2b, Mboat7, Pigg, Pnpla2, Sptbn2, Zfp84

Set: T53-Cortex Male 2W
